Organism: Mus musculus
Source: miEAA, miRTarBase mature

microRNAs (2):
mmu-miR-136-5p, mmu-miR-7b-5p

microRNA set: Pag1
